Gene list: plce1
Species: Homo sapiens
Database: Harmonizome dataset GeneRIF Biological Term Annotations
Description: phospholipase C, epsilon 1. This gene encodes a phospholipase enzyme that catalyzes the hydrolysis of phosphatidylinositol-4,5-bisphosphate to generate two second messengers: inositol 1,4,5-triphosphate (IP3) and diacylglycerol (DAG). These second messengers subsequently regulate various processes affecting cell growth, differentiation, and gene expression. This enzyme is regulated by small monomeric GTPases of the Ras and Rho families and by heterotrimeric G proteins. In addition to its phospholipase C catalytic activity, this enzyme has an N-terminal domain with guanine nucleotide exchange (GEF) activity. Mutations in this gene cause early-onset nephrotic syndrome; characterized by proteinuria, edema, and diffuse mesangial sclerosis or focal and segmental glomerulosclerosis. Alternative splicing results in multiple transcript variants encoding distinct isoforms.[provided by RefSeq, Sep 2009] (NCBI Entrez Gene Database, 51196)
Set type: biological term
Association: gene-biological term associations from literature-supported statements describing functions of genes
Measurement: association by literature curation

Genes (10):
COLCA1, MICB, MUC1, NFKB1, NOC3L, NR1H2, PLCD1, PLCE1, POU2AF3, TP53
